Organism: Mus musculus
Source: miEAA, GO Annotations indirect mature

microRNAs (3):
mmu-miR-149-5p mmu-miR-19b-3p mmu-miR-9-5p

microRNA set: zymogen inhibition (GO:0097341)
